Organism: Homo sapiens
Source: GenCC gene-disease validity submissions

Genes (1):
- LMAN1 (lectin, mannose binding 1): definitive (autosomal recessive, ClinGen) PMID:9546392 PMID:10090934; strong (autosomal recessive, Genomics England PanelApp); strong (autosomal recessive, Labcorp Genetics (formerly Invitae)) PMID:10090935 PMID:18391077; strong (autosomal recessive, PanelApp Australia) PMID:9546392 PMID:16304051

Disease: factor V and factor VIII, combined deficiency of, type 1
Identifier: MONDO:0009206
